tubulin-tyrosine carboxypeptidase activity
Rattus norvegicus, Gene Ontology annotations

Catalysis of the reaction: C-terminal L-alpha-aminoacyl-L-glutamyl-L-glutamyl-L-tyrosyl-[tubulin] + H2O = C-terminal L-alpha-aminoacyl-L-glutamyl-L-glutamyl-[tubulin] + L-tyrosine.

Identifier: GO:0106423
Synonyms: tubulinyl-Tyr carboxypeptidase
Parent terms: is a metallocarboxypeptidase activity
Aspect: molecular function
Evidence codes: IEA electronic annotation; ISO sequence orthology; ISS sequence or structural similarity

Genes annotated directly (3):
- Matcap1 (microtubule associated tyrosine carboxypeptidase 1): enables, IEA; ISS; ISO
- Vash1 (vasohibin 1): enables, ISO
- Vash2 (vasohibin 2): enables, ISO
